Organism: Mus musculus
Source: miEAA, GO Annotations indirect mature

microRNAs (55):
- mmu-miR-1195
- mmu-miR-1199-5p
- mmu-miR-124-3p
- mmu-miR-1306-5p
- mmu-miR-132-3p
- mmu-miR-136-5p
- mmu-miR-149-5p
- mmu-miR-15a-5p
- mmu-miR-17-5p
- mmu-miR-181a-5p
- mmu-miR-188-5p
- mmu-miR-1900
- mmu-miR-190a-5p
- mmu-miR-190b-5p
- mmu-miR-1954
- mmu-miR-212-3p
- mmu-miR-219a-5p
- mmu-miR-28a-5p
- mmu-miR-297a-5p
- mmu-miR-298-5p
- mmu-miR-3078-5p
- mmu-miR-3089-5p
- mmu-miR-3102-5p
- mmu-miR-340-5p
- mmu-miR-362-5p
- mmu-miR-369-3p
- mmu-miR-374c-5p
- mmu-miR-377-3p
- mmu-miR-3966
- mmu-miR-3968
- mmu-miR-425-5p
- mmu-miR-466d-5p
- mmu-miR-466h-3p
- mmu-miR-466h-5p
- mmu-miR-466i-5p
- mmu-miR-466j
- mmu-miR-466k
- mmu-miR-466l-5p
- mmu-miR-466m-5p
- mmu-miR-466n-5p
- mmu-miR-483-5p
- mmu-miR-494-3p
- mmu-miR-546
- mmu-miR-665-3p
- mmu-miR-667-3p
- mmu-miR-669m-5p
- mmu-miR-677-5p
- mmu-miR-692
- mmu-miR-694
- mmu-miR-708-5p
- mmu-miR-709
- mmu-miR-743a-3p
- mmu-miR-743b-3p
- mmu-miR-764-5p
- mmu-miR-9-5p

microRNA set: fatty acid elongation, saturated fatty acid (GO:0019367)
